Warsaw breakage syndrome
Drosophila melanogaster, Alliance of Genome Resources disease annotations

A syndrome mainly characterized by severe congenital microcephaly, growth restriction, and sensorineural hearing loss due to cochlear hypoplasia and that has material basis in homozygous or compound heterozygous mutation in the DDX11 gene on chromosome 12p11.

Identifier: DOID:0060535
Synonyms: WABS
Parent terms: is a autosomal recessive disease; is a syndrome; is a Chromosome Breakage
Evidence codes: IEA electronic annotation

Associated genes (1):
- CG11403 (uncharacterized protein): implicated via orthology, IEA based on CHL1 (Sce), DDX11 (Hsa), ddx11 (Dre)
